# positive regulation of cell proliferation in midbrain (GO:1904935)

Organism: Mus musculus
Source: miEAA, GO Annotations indirect mature

microRNAs (1):
mmu-miR-133b-3p
